microRNA set: protein palmitoleylation (GO:0045234)
Species: Homo sapiens
Database: miEAA, GO Annotations indirect mature

microRNAs (12):
hsa-miR-124-3p, hsa-miR-147a, hsa-miR-2113, hsa-miR-3650, hsa-miR-4455, hsa-miR-5010-3p, hsa-miR-574-5p, hsa-miR-6134, hsa-miR-6818-5p, hsa-miR-6867-5p, hsa-miR-7854-3p, hsa-miR-8070
